Organism: Homo sapiens
Source: miEAA, miRTarBase mature

microRNAs (1):
hsa-miR-335-5p

microRNA set: R3HDML
